Genes Related to Breast Cancer Survival
Homo sapiens, Enrichr library Enrichr Users Contributed Lists 2020

Set type: gene lists contributed by users
Resource: https://maayanlab.cloud/Enrichr

Genes (416):
RSPO1, ILK, CASP3, VCAM1, DPYSL3, RAP1A, KCNQ4, UBB, MMP16, GAS1, HS2ST1, SMAD3, CFD, VCAN, GLI3, FKBP9, GP1BA, DOK2, COL28A1, CSPG5, FHOD3, THBS3, ZMYM2, PCOLCE2, KCND2,
DEPDC1B, POFUT2, CHST15, CSPG4, THBS2, KCNJ14, SORBS3, COL7A1, SERPINH1, B4GALT7, CEACAM1, COL12A1, LTBP1, YAP1, RASGRF1, FST, RALBP1, HS3ST3B1, TLL1, SOS2, LAMB1, ITGB6, FLNC, BIRC2, PSG1,
NTN1, C2, IFNGR2, DSEL, CHST7, PRR3, PLAU, FBN1, PDE10A, IGFBP4, KCNK2, TEK, ITGA10, PDE9A, DAPK1, LAMC3, SFTPD, MMP14, PPIB, ARSA, CLIP3, KLKB1, STAB1, VWF, ARHGAP32,
SPON1, TGFB3, PSG7, UNC5C, THBS4, ACVR1C, THEM4, FLNA, RHOBTB1, NID2, EFCAB7, ROBO1, SLIT1, PLAUR, ROCK1, RYR2, TRADD, LGR5, RASGRF2, SCAI, ITGA5, COL3A1, RSPO3, TRIP10, GNB2,
ARSI, ADAM22, DZIP1, COL4A1, MFAP5, PIGS, COL2A1, LOX, COL9A3, FBLN5, MMP13, ITGAX, CRKL, SUMF2, ITGA9, GRB7, IQCE, ADAMTS7, IGFALS, FBN2, PIGK, MFAP4, IFT46, VTN, ITGA11,
MAPK1, CHL1, FSTL3, ITGA3, TGFB1, ACTB, COL5A1, MST1L, DCN, ACTG2, PLCG1, CFH, YWHAB, AGAP2, BGN, RHOB, RAB5A, CAP2, ADAMTS14, TGFBR1, TGFBR2, GLI2, GATA6, F5, COL9A2,
C4B, PDGFRB, SEMA7A, MFAP1, COL15A1, IGF2, STARD8, GNG10, STAT6, KRAS, CHSY3, TGFB2, PSG8, ITGA7, C5AR1, RYR1, FMNL3, INPP5B, C4A, ITGB2, AMOTL1, CHST13, CHST11, COL1A2, FES,
ADAMTSL1, SEMA3A, ITGB1, GNG5B, VCL, PLEKHG5, HS3ST3A1, CFI, KCNAB1, B3GALT6, TIMP2, CEACAM5, PIGT, PSG4, LAMA1, MST1, FGF7, ITGAV, PIGO, LTBP3, TPM4, SERPINE1, LGI4, PSG3, F13A1,
FGFR1, MMP7, UNC5B, IGF1, RNF43, LGI2, PVR, ITGA2, PIGU, TRPC1, LMCD1, ADAMTS13, C4B_2, SLC35B3, SUMF1, CUL3, COL4A6, MMP1, ITGB5, C1R, ADAM17, FBLN2, CHSY1, SMAD2, ACTA2,
SPP1, GLCE, IGFBP5, LAMA2, TLL2, CD55, FYN, IFT52, FGF1, COL11A1, TNFAIP3, GNG5, COL5A2, EPB41L1, ASPH, DYNLRB2, EMILIN1, FURIN, PDE5A, IFT122, DSE, CHST3, ACVR2B, TNC, SPOP,
GATA3, ACVR2A, ADAM23, GHR, GXYLT1, ITGAM, PMEPA1, SOS1, ADAMTS5, PDGFRA, BMP4, BCAN, EFEMP2, CADM1, ELN, COL14A1, APBB1IP, FN1, CHST14, PAPPA, PDE2A, PGAP1, GATA2, SLIT2, MMP19,
GNB1, PTPN11, RIPK1, MFAP2, LATS2, CRTAP, IRS2, LTBP4, COL4A4, RIT1, ITGB3, COL10A1, ZNRF3, CST3, ADAMTSL4, COL4A2, INHBB, SMAD4, PDGFB, CHST12, CAMK2A, VPS45, IRS1, COL4A5, UST,
PDE3A, KCNAB2, BMP7, NOS2, STAT1, STAT5A, C1S, COL6A6, COL13A1, INHA, FGFR1OP2, CFP, PTK2, MFGE8, NRG2, ARSJ, CASQ1, ITGA8, IFNGR1, MDM2, SRI, RPS27A, KIDINS220, DDR1, HSPG2,
SPARC, CSGALNACT2, VASP, COL18A1, UBC, ITGB8, EVC2, GNGT2, SHC3, AP2A2, CFB, DDR2, NID1, FBLN1, PDGFA, CEACAM6, CEACAM7, PLXNA3, SERPINE2, CACNG4, HSF1, CASQ2, OSCAR, TRAF2, LUM,
P4HB, PDGFD, ULK3, COL1A1, TNF, UBA52, BOC, EHD3, MMP11, MMP3, GPAA1, NTRK1, ADAMTS2, EVC, IDUA, BCR, SLC35B2, MFAP3, LOXL1, COL24A1, ZFPM2, CAMK2D, LYZ, PSG6, ADAMTS3,
TGFBI, LAMA4, COL8A1, MMP10, EHD2, WDR19, SMO, CYLD, COL6A3, MMP2, PLAT, RBX1, GPC2, COL6A2, JAM2, CHPF2, CADM3, IGFBP6, TKT, GNB3, COL5A3, ITGA4, COL6A1, COL11A2, PCOLCE,
INHBA, PSG9, COL16A1, KCNJ15, THBS1, EXT1, CTSO, LTF, CUX1, COL8A2, JAM3, TRIM24, ACTG1, COL25A1, ITGA1, DLG4
